Conus pergrandis: curated Gene Ontology annotations
Source: UniProt-GOA
Evidence codes: ISS sequence or structural similarity

extracellular region (cellular component, GO:0005576)
- Q1L777 (Alpha-conotoxin PeIA): located in, ISS
